dUTP biosynthetic process
Aspergillus nidulans FGSC A4, Gene Ontology annotations

The chemical reactions and pathways resulting in the formation of dUTP, deoxyuridine (5'-)triphosphate.

Identifier: GO:0006229
Synonyms: dUTP anabolism; dUTP biosynthesis; dUTP formation; dUTP synthesis
Parent terms: is a deoxyribonucleoside triphosphate biosynthetic process; is a pyrimidine deoxyribonucleoside triphosphate biosynthetic process; is a pyrimidine deoxyribonucleotide biosynthetic process; is a dUTP metabolic process
Aspect: biological process
Evidence codes: IBA biological aspect of ancestor; IEA electronic annotation

Genes annotated directly (1):
- ANIA_11124 (putative dUTPase): involved in, IBA; IEA
